# mitochondrial complex V (ATP synthase) deficiency nuclear type 7

Organism: Caenorhabditis elegans
Source: Alliance of Genome Resources disease annotations
Evidence codes: IEA electronic annotation

A mitochondrial complex V (ATP synthase) deficiency that has material basis in homozygous or compound heterozygous mutation in the ATP5PO gene on chromosome 21q22.11.

Associated genes (1):
- atp-3 (Oligomycin sensitivity conferral protein): implicated via orthology, IEA based on ATP5PO (Hsa)

Identifier: DOID:0070464
Synonyms: ATP5PO-RELATED CONDITION; MC5DN7
Parent terms: is a autosomal recessive disease; is a mitochondrial complex V (ATP synthase) deficiency
